# Pirenzepine dihydrochloride

Organism: Homo sapiens
Source: DSigDB
Evidence: PubChem bioassay activity

Targets (1):
- EHMT2 (euchromatic histone lysine methyltransferase 2): Potency 56.2341 uM
